Organism: Mus musculus
Source: Mouse Genome Informatics, Mammalian Phenotype annotations of single-gene genotypes

Genes whose perturbation gives this phenotype (23):
- Acer1 (alkaline ceramidase 1): Acer1<tm1a(EUCOMM)Wtsi>/Acer1<tm1a(EUCOMM)Wtsi> PMID:27126290
- ba (bare): ba/ba
- Cd19 (CD19 antigen): Cd19<tm1Tft>/Cd19<tm1Tft> PMID:18467694
- Col1a1 (collagen, type I, alpha 1): Col1a1<tm1Jae>/Col1a1<tm1Jae> PMID:7790374; Col1a1<tm1Jae>/Col1a1<+> PMID:7790374
- Col3a1 (collagen, type III, alpha 1): Col3a1<Tsk2>/Col3a1<+> PMID:8849351
- Ctsl (cathepsin L): Ctsl<tm1Cptr>/Ctsl<tm1Cptr> PMID:11023992; Ctsl<nkt>/Ctsl<nkt> PMID:12163394
- Dsg4 (desmoglein 4): Dsg4<lah-J>/Dsg4<lah-J> PMID:10839719
- Egr1 (early growth response 1): Egr1<tm1Jmi>/Egr1<tm1Jmi> PMID:19679873
- Fbn1 (fibrillin 1): Fbn1<Tsk>/Fbn1<+> PMID:7359004; Fbn1<tm3.2Lysa>/Fbn1<tm3.2Lysa> PMID:22242013; Fbn1<tm3.2Lysa>/Fbn1<+> PMID:22242013
- Flt4 (FMS-like tyrosine kinase 4): Flt4<Chy>/Flt4<+> PMID:11592985
- Hr (Hr, lysine demethylase and nuclear receptor corepressor): Hr<USP>/Hr<USP> PMID:15665986
- Il1rn (interleukin 1 receptor antagonist): Il1rn<tm1Nick>/Il1rn<tm1Nick> PMID:15086551
- Il22 (interleukin 22): Il22<tm1.1Lex>/Il22<tm1.1Lex> PMID:17187052
- Mirc55: Mirc55<tm1.1Eno>/Mirc55<tm1.1Eno> PMID:18694565
- Mpzl3 (myelin protein zero-like 3): Mpzl3<tm1(KOMP)Mbp>/Mpzl3<tm1(KOMP)Mbp> PMID:24531688
- Noa (Naruto Otsuka atrichia): Noa/Noa<+>
- Rassf9 (Ras association (RalGDS/AF-6) domain family (N-terminal) member 9): Rassf9<Tg(PDLIM7*)2Cml>/Rassf9<Tg(PDLIM7*)2Cml> PMID:21445300
- Relb (Relb proto-oncogene, NFKB subunit): Relb<tm1Brv>/Relb<tm1Brv> PMID:10940923
- Scd1 (stearoyl-Coenzyme A desaturase 1): Scd1<ab-2J>/Scd1<ab-2J> PMID:10854228; Scd1<ab-J>/Scd1<ab-J> PMID:10854228
- Socs2 (suppressor of cytokine signaling 2): Socs2<tm1Wehi>/Socs2<tm1Wehi> PMID:10890450
- Stim1 (stromal interaction molecule 1): Stim1<tm3Ics>/Stim1<+> PMID:30576443
- Tnfaip3 (tumor necrosis factor, alpha-induced protein 3): Tnfaip3<tm1Ama>/Tnfaip3<tm1Ama> PMID:11009421
- Trp63 (transformation related protein 63): Trp63<tm2.1Aam>/Trp63<tm3Aam> PMID:23775923; Trp63<tm2.1Aam>/Trp63<tm3.1Aam> PMID:23775923

Phenotype: thick dermal layer
increased depth of the dermis
Identifier: MP:0001245
Synonyms: thick corium; thick cutis vera; thick dermis; thickened corium; thickened cutis vera; thickened dermal layer
Parent terms: is a abnormal dermal layer morphology
